Organism: Mus musculus
Source: TFLink, small- and large-scale evidence (part 1 of 4)

Targets (12405):
1110004F10Rik, 1500011B03Rik, 1600014C23Rik, 1700001O22Rik, 1700003F12Rik, 1700010B08Rik, 1700010I14Rik, 1700020L13Rik, 1700020N01Rik, 1700025C18Rik, 1700028J19Rik, 1700028K03Rik, 1700029H14Rik, 1700069L16Rik, 1700102P08Rik, 1700128F08Rik, 1810010H24Rik, 1810049J17Rik, 1810062G17Rik, 2010109A12Rik, 2200002D01Rik, 2210016L21Rik, 2310009B15Rik, 2310022A10Rik, 2310033P09Rik,
2310057M21Rik, 2410002F23Rik, 2610021A01Rik, 2610318N02Rik, 2700049A03Rik, 2810021J22Rik, 3110001I22Rik, 3110070M22Rik, 3300002I08Rik, 4833439L19Rik, 4921513I03Rik, 4930404H24Rik, 4930408O17Rik, 4930444P10Rik, 4930447C04Rik, 4930470P17Rik, 4930503L19Rik, 4930507D05Rik, 4930519G04Rik, 4930519P11Rik, 4930522L14Rik, 4930523C07Rik, 4930524J08Rik, 4930535I16Rik, 4930544G11Rik,
4930544L04Rik, 4930553M12Rik, 4930558K02Rik, 4930579F01Rik, 4931422A03Rik, 4933406P04Rik, 4933424G06Rik, 4933427D14Rik, 4933428G20Rik, 4933430I17Rik, 5730507C01Rik, 5730522E02Rik, 5730596B20Rik, 6330409D20Rik, 6430548M08Rik, 6430550D23Rik, 6820408C15Rik, 7530416G11Rik, 8030441M13Rik, 9030612E09Rik, 9030624G23Rik, 9130230L23Rik, 9230112D13Rik, 9330161L09Rik, 9430015G10Rik,
9530068E07Rik, A030005K14Rik, A130057D12Rik, A2m, A430033K04Rik, A4galt, A530016L24Rik, A530084C06Rik, A630001G21Rik, A630095N17Rik, A730049H05Rik, A730061H03Rik, A830005F24Rik, A930002H24Rik, A930004D18Rik, A930033H14Rik, AA474408, AA986860, Aaas, Aacs, Aadat, Aagab, Aak1, Aamdc, Aanat,
Aar2, Aard, Aars1, Aars2, Aarsd1, Aasdh, Aatf, Aatk, AB124611, Abat, Abca1, Abca13, Abca14, Abca15, Abca16, Abca17, Abca2, Abca3, Abca4, Abca5, Abca7, Abca8b, Abcb10, Abcb1b, Abcb4,
Abcb6, Abcb7, Abcb8, Abcb9, Abcc1, Abcc10, Abcc12, Abcc3, Abcc4, Abcc5, Abcc6, Abcc9, Abcd2, Abcd3, Abce1, Abcf3, Abcg1, Abcg2, Abcg3, Abcg4, Abcg5, Abcg8, Abhd10, Abhd11, Abhd12,
Abhd12b, Abhd13, Abhd14a, Abhd14b, Abhd15, Abhd17a, Abhd17b, Abhd17c, Abhd18, Abhd2, Abhd3, Abhd4, Abhd6, Abhd8, Abi2, Abi3, Abitram, Abl1, Abl2, Ablim1, Ablim2, Abo, Abr, Abra, Abraxas1,
Abraxas2, Abt1, Abtb1, Abtb2, Abtb3, Acaa1a, Acaa1b, Acaa2, Acaca, Acacb, Acad10, Acad11, Acad12, Acad8, Acad9, Acadl, Acadm, Acads, Acadsb, Acan, Acap3, Acat1, Acat2, Acat3, Acbd3,
Acbd4, Acbd6, Acbd7, Accs, Accsl, Ace, Acer1, Acer2, Acer3, Ache, Acin1, Ackr2, Ackr3, Ackr4, Acly, Aco1, Aco2, Acot1, Acot11, Acot12, Acot13, Acot2, Acot4, Acot7, Acot9,
Acox1, Acox3, Acp1, Acp2, Acp3, Acp5, Acp6, Acrbp, Acsbg1, Acsf2, Acsf3, Acsl1, Acsl3, Acsl4, Acsl6, Acsm3, Acss1, Acss2, Acta1, Acta2, Actb, Actc1, Acte1, Actg1, Actg2,
Actl6a, Actl6b, Actn1, Actn2, Actn3, Actn4, Actr10, Actr1b, Actr2, Actr3, Actr3b, Actr5, Actr8, Actrt3, Acvr1, Acvr1b, Acvr1c, Acvr2a, Acvr2b, Acvrl1, Acy1, Acyp1, Acyp2, Ada, Adad2,
Adam10, Adam11, Adam12, Adam15, Adam17, Adam18, Adam19, Adam2, Adam22, Adam3, Adam30, Adam32, Adam33, Adam5, Adam8, Adam9, Adamts1, Adamts10, Adamts13, Adamts14, Adamts15, Adamts16, Adamts17, Adamts18, Adamts19,
Adamts2, Adamts20, Adamts3, Adamts4, Adamts5, Adamts6, Adamts7, Adamts8, Adamts9, Adamtsl1, Adamtsl2, Adamtsl3, Adamtsl4, Adamtsl5, Adap1, Adap2, Adar, Adarb1, Adat3, Adck1, Adck2, Adck5, Adcy2, Adcy3, Adcy4,
Adcy5, Adcy7, Adcy9, Adcyap1r1, Add1, Adgb, Adgra1, Adgra2, Adgra3, Adgrb1, Adgrb3, Adgre5, Adgrf2, Adgrf3, Adgrf5, Adgrg1, Adgrg2, Adgrg3, Adgrg5, Adgrl1, Adgrl2, Adgrl4, Adgrv1, Adh1, Adh5,
Adhfe1, Adi1, Adipor2, Adk, Adm2, Adnp, Adnp2, Ado, Adora1, Adpgk, Adprh, Adprhl1, Adprm, Adra1a, Adra1b, Adra1d, Adra2b, Adrb2, Adrb3, Adrm1, Adsl, Adss1, Adss2, Adtrp, Aebp2,
Aen, Afap1, Afap1l1, Afap1l2, Afdn, Aff1, Aff4, Afg1l, Afg3l1, Afg3l2, Afmid, Aftph, Agap1, Agap2, Agap3, Agbl2, Agbl3, Agbl4, Agbl5, Agfg1, Agfg2, Aggf1, Agk, Agl, Ago1,
Ago2, Ago3, Ago4, Agpat2, Agpat3, Agpat4, Agpat5, Agps, Agr2, Agrn, Agt, Agtpbp1, Agtr1b, Agxt, Ahctf1, Ahcyl1, Ahcyl2, Ahdc1, Ahi1, Ahnak, Ahnak2, Ahrr, Ahsa1, Ahsa2, Ahsg,
AI854703, AI987944, Aicda, Aida, Aif1l, Aifm1, Aifm3, Aig1, Aim2, Aimp1, Aimp2, Aire, Airim, Ajap1, Ajm1, Ajuba, Ak1, AK157302, Ak2, Ak4, Ak7, Ak8, Ak9, Akap11, Akap13,
Akap17b, Akap7, Akap8, Akap8l, Akap9, Akirin1, Akirin2, Akr1a1, Akr1b10, Akr1c14, Akr1c19, Akr1e1, Akr7a5, Akt1, Akt1s1, Akt2, Akt3, Aktip, Alad, Alas1, Alcam, Aldh16a1, Aldh18a1, Aldh1a2, Aldh1a3,
Aldh1b1, Aldh1l1, Aldh1l2, Aldh2, Aldh3a2, Aldh3b1, Aldh4a1, Aldh5a1, Aldh6a1, Aldh7a1, Aldh8a1, Aldh9a1, Aldoa, Aldoc, Alg1, Alg10, Alg11, Alg13, Alg2, Alg3, Alg5, Alg6, Alg8, Alg9, Alk,
Alkal1, Alkbh3, Alkbh4, Alkbh5, Alkbh6, Alkbh7, Alkbh8, Alms1, Alox12b, Alox5, Alox5ap, Alox8, Aloxe3, Alpk3, Alpl, Als2, Als2cl, Alx1, Alx3, Alx4, Alyref, Ambra1, Amd1, Amdhd1, Amdhd2,
Amer2, Amer3, Amfr, Amhr2, Amigo1, Amigo2, Amigo3, Ammecr1l, Amot, Amotl1, Amotl2, Ampd2, Ampd3, Amph, Amt, Amz1, Amz2, Anapc1, Anapc10, Anapc11, Anapc13, Anapc15, Anapc16, Anapc2, Anapc4,
Anapc5, Anapc7, Ang, Angel1, Angel2, Angpt1, Angpt2, Angptl3, Ank, Ank1, Ank2, Ank3, Ankar, Ankdd1b, Ankef1, Ankhd1, Ankib1, Ankk1, Ankle1, Ankle2, Ankmy1, Ankmy2, Ankrd1, Ankrd10, Ankrd12,
Ankrd13a, Ankrd13b, Ankrd13d, Ankrd16, Ankrd17, Ankrd2, Ankrd23, Ankrd24, Ankrd26, Ankrd27, Ankrd28, Ankrd29, Ankrd34b, Ankrd34c, Ankrd35, Ankrd37, Ankrd39, Ankrd40, Ankrd42, Ankrd44, Ankrd45, Ankrd46, Ankrd50, Ankrd52, Ankrd53,
Ankrd54, Ankrd55, Ankrd6, Ankrd60, Ankrd61, Ankrd66, Ankrd69, Ankrd9, Anks1b, Anks3, Anks6, Ankzf1, Anln, Ano1, Ano2, Ano3, Ano4, Ano5, Ano6, Ano7, Ano9, Anp32a, Anp32b, Anp32e, Anpep,
Antkmt, Antxr1, Antxr2, Antxrl, Anxa1, Anxa11, Anxa2, Anxa2r2, Anxa3, Anxa4, Anxa5, Anxa6, Anxa8, Aoc1, Aoc3, Aopep, Aox1, Aox3, Aox4, Ap1ar, Ap1b1, Ap1g1, Ap1g2, Ap1m1, Ap1s1,
Ap1s2, Ap1s3, Ap2a1, Ap2a2, Ap2b1, Ap2s1, Ap3b2, Ap3d1, Ap3m1, Ap3m2, Ap3s1, Ap3s2, Ap4b1, Ap4e1, Ap4m1, Ap4s1, Ap5b1, Ap5s1, Ap5z1, Apaf1, Apba1, Apba2, Apba3, Apbb1, Apbb1ip,
Apbb2, Apbb3, Apc, Apcdd1, Apeh, Apex2, Aph1a, Aph1b, Aph1c, Api5, Aplnr, Aplp2, Apmap, Apoa5, Apob, Apobec1, Apobec2, Apobec3, Apobr, Apod, Apoe, Apoh, Apol10b, Apol7a, Apold1,
Apoo, App, Appbp2, Appl1, Appl2, Aprt, Aptx, Aqp1, Aqp11, Aqp3, Aqp4, Aqp5, Aqp6, Aqp7, Aqp9, Aqr, Ar, Araf, Arap1, Arap2, Arap3, Arb2a, Arc, Arcn1, Areg,
Arel1, Arf3, Arf4, Arf6, Arfgap1, Arfgap2, Arfgef1, Arfgef2, Arfip1, Arfip2, Arfrp1, Arg1, Arg2, Arglu1, Arhgap1, Arhgap10, Arhgap11a, Arhgap12, Arhgap17, Arhgap18, Arhgap20, Arhgap21, Arhgap22, Arhgap23, Arhgap24,
Arhgap25, Arhgap26, Arhgap27, Arhgap28, Arhgap29, Arhgap30, Arhgap31, Arhgap32, Arhgap33, Arhgap35, Arhgap36, Arhgap39, Arhgap4, Arhgap40, Arhgap42, Arhgap44, Arhgap45, Arhgap6, Arhgap8, Arhgap9, Arhgdia, Arhgdig, Arhgef1, Arhgef10, Arhgef10l,
Arhgef11, Arhgef15, Arhgef16, Arhgef17, Arhgef18, Arhgef19, Arhgef2, Arhgef26, Arhgef28, Arhgef3, Arhgef37, Arhgef38, Arhgef39, Arhgef4, Arhgef40, Arhgef5, Arhgef6, Arhgef7, Arhgef9, Arid1a, Arid1b, Arid2, Arid3b, Arid3c, Arid4a,
Arid4b, Arid5a, Arih1, Arih2, Ark2c, Ark2n, Arl1, Arl11, Arl14ep, Arl15, Arl16, Arl2, Arl2bp, Arl3, Arl4a, Arl4c, Arl4d, Arl5a, Arl5b, Arl6, Arl6ip4, Arl6ip6, Arl8a, Arl8b, Armc1,
Armc10, Armc2, Armc3, Armc6, Armc7, Armc8, Armc9, Armcx1, Armcx3, Armcx4, Armh1, Armh4, Arnt, Arnt2, Arpc1a, Arpc1b, Arpc2, Arpc3, Arpc5, Arpp19, Arpp21, Arrb1, Arrdc1, Arrdc3, Arrdc4,
Arsa, Arsg, Arsi, Art3, Art4, Art5, Artn, Arv1, Arx, Arxes1, Arxes2, As3mt, Asap1, Asap2, Asb1, Asb13, Asb14, Asb15, Asb17, Asb18, Asb2, Asb3, Asb7, Ascc1, Ascc2,
Ascl1, Ascl4, Asf1a, Asf1b, Ash1l, Ash2l, Asic1, Asic2, Asic3, Asl, Asns, Asnsd1, Asph, Asphd1, Asphd2, Aspscr1, Asrgl1, Ass1, Aste1, Astl, Astn1, Asxl1, Asxl3, Asz1, Atad1,
Atad2, Atad2b, Atad3a, Atad5, Atcay, Ate1, Atf1, Atf2, Atf5, Atf6, Atf7, Atf7ip, Atf7ip2, Atg10, Atg101, Atg12, Atg13, Atg14, Atg16l1, Atg16l2, Atg2b, Atg4a, Atg4b, Atg4c, Atg4d,
Atg5, Atg7, Atg9a, Atg9b, Atic, Atl1, Atl2, Atn1, Atoh7, Atosa, Atosb, Atox1, Atp10a, Atp10d, Atp11a, Atp11b, Atp11c, Atp12a, Atp13a1, Atp13a2, Atp13a3, Atp13a4, Atp1a1, Atp1a2, Atp1a3,
Atp1a4, Atp1b1, Atp1b2, Atp1b3, Atp23, Atp2a1, Atp2a2, Atp2b1, Atp2b2, Atp2b4, Atp2c1, Atp2c2, Atp4a, Atp4b, Atp5f1a, Atp5f1b, Atp5f1c, Atp5f1d, Atp5f1e, Atp5if1, Atp5mc2, Atp5mc3, Atp5me, Atp5mj, Atp5mk,
Atp5pb, Atp5pd, Atp5pf, Atp5po, Atp6ap1, Atp6ap2, Atp6v0a1, Atp6v0a2, Atp6v0a4, Atp6v0b, Atp6v0c, Atp6v0d1, Atp6v0e, Atp6v0e2, Atp6v1a, Atp6v1b2, Atp6v1c1, Atp6v1c2, Atp6v1h, Atp7a, Atp7b, Atp8a1, Atp8a2, Atp8b1, Atp8b2,
Atp8b3, Atp8b4, Atp8b5, Atp9a, Atp9b, Atpaf1, Atpaf2, Atpsckmt, Atrip, Atrn, Atxn1, Atxn10, Atxn1l, Atxn2, Atxn3, Atxn7, Atxn7l1, Atxn7l2, Atxn7l3, Atxn7l3b, AU015836, AU040320, AU041133, Auh, Aup1,
Aurkaip1, Aurkb, Auts2, Aven, Avp, Avpr1a, Avpr1b, AW551984, AW554918, Axdnd1, Axin1, Axl, Azi2, Azin1, B230104I21Rik, B230217C12Rik, B2m, B3galnt1, B3galnt2, B3galt1, B3galt5, B3galt6, B3gat1, B3gat2, B3gat3,
B3glct, B3gnt2, B3gnt5, B3gnt7, B3gnt8, B3gnt9, B430218F22Rik, B4galnt1, B4galnt2, B4galnt3, B4galnt4, B4galt1, B4galt2, B4galt3, B4galt4, B4galt5, B4galt6, B4galt7, B4gat1, B9d1, B9d2, Babam1, Babam2, Bace1, Bace2,
Bach1, Bach2, Bad, Bag1, Bag2, Bag3, Bag5, Bahcc1, Bahd1, Baiap2, Baiap2l1, Baiap3, Bak1, Bambi, Banf1, Bank1, Banp, Bap1, Bard1, Barhl1, Barhl2, Barx1, Barx2, Basp1, Batf2,
Batf3, Baz1a, Baz1b, Baz2b, Bbip1, Bbof1, Bbs1, Bbs12, Bbs4, Bbs5, Bbs7, Bbs9, Bbx, BC016579, BC024139, BC024978, BC025920, BC034090, BC048507, BC049762, BC106179, Bcam, Bcan, Bcap29, Bcar3,
Bcas1, Bcas2, Bcas3, Bcat2, Bccip, Bche, Bckdha, Bckdhb, Bckdk, Bcl10, Bcl11a, Bcl11b, Bcl2, Bcl2l1, Bcl2l11, Bcl2l12, Bcl2l14, Bcl2l2, Bcl3, Bcl6, Bcl7a, Bcl7b, Bcl7c, Bcl9, Bcl9l,
Bclaf1, Bclaf3, Bcor, Bcorl1, Bcr, Bcs1l, Bdh1, Bdkrb2, Bdnf, Bean1, Becn1, Begain, Bend3, Bend4, Bend5, Bend6, Bend7, Best1, Best3, Bet1, Bet1l, Bfar, Bfsp1, Bfsp2, Bglap3,
Bgn, Bhlha15, Bhlhb9, Bhlhe23, Bhlhe40, Bhlhe41, Bhmt, Bhmt2, Bicc1, Bicdl1, Bik, Bin1, Bin2, Bin3, Birc2, Birc3, Birc6, Birc7, Bivm, Blcap, Blm, Blmh, Blnk, Bloc1s1, Bloc1s2,
Bloc1s3, Bloc1s4, Bltp1, Bltp3b, Blvra, Blvrb, Bmal1, Bmal2, Bmerb1, Bmf, Bmi1, Bmp1, Bmp2k, Bmp6, Bmp7, Bmp8a, Bmp8b, Bmper, Bmpr1a, Bmpr1b, Bmpr2, Bms1, Bmyc, Bnc1, Bnc2,
Bnip1, Bnip2, Bnip3, Bnip3l, Bnipl, Boc, Bod1, Bod1l, Bok, Bola1, Bola2, Bola3, Boll, Bop1, Bora, Borcs8, Bphl, Bpi, Bpifa1, Bpifb2, Bpifb3, Bpifb4, Bpifb5, Bpnt1, Bpnt2,
Bptf, Braf, Brap, Brat1, Brca1, Brca2, Brcc3, Brd1, Brd10, Brd3, Brd4, Brd7, Brd9, Brdt, Brf1, Brf2, Bri3bp, Bricd5, Brinp2, Brinp3, Brip1, Brix1, Brms1, Brms1l, Brox,
Brpf1, Brsk1, Brsk2, Bscl2, Bsg, Bsn, Bsnd, Bspry, Bst1, Bsx, Btbd1, Btbd10, Btbd16, Btbd18, Btbd19, Btbd2, Btbd3, Btbd6, Btbd7, Btbd8, Btbd9, Btc, Btd, Btf3l4, Btg1,
Btg2, Btg3, Bub1, Bub1b, Bud13, Bzw1, C130032M10Rik, C1galt1, C1galt1c1, C1ql1, C1ql2, C1qtnf1, C1qtnf2, C1qtnf3, C1qtnf4, C1qtnf5, C2cd2, C2cd3, C2cd4a, C2cd5, C3, C5ar2, C730034F03Rik, C8b, C8g,
Ca10, Ca12, Ca13, Ca2, Ca3, Ca4, Ca5b, Ca7, Ca8, Ca9, Caap1, Cab39, Cab39l, Cabcoco1, Cabin1, Cables1, Cables2, Cabp1, Cabp7, Cabyr, Cacfd1, Cachd1, Cacna1a, Cacna1b, Cacna1c,
Cacna1d, Cacna1e, Cacna1g, Cacna1h, Cacna1i, Cacna1s, Cacna2d1, Cacna2d2, Cacna2d3, Cacna2d4, Cacnb1, Cacnb2, Cacnb3, Cacnb4, Cacng1, Cacng2, Cacng3, Cacng5, Cacybp, Cad, Cadm2, Cadm4, Cadps2, Cage1, Calb1,
Calb2, Calca, Calcb, Calcoco1, Calcoco2, Calcr, Cald1, Calhm1, Calhm2, Calhm3, Calm1, Calm2, Calm3, Calml3, Caln1, Calr, Calr3, Calu, Caly, Camk1, Camk1d, Camk2a, Camk2b, Camk2d, Camk2g,
Camk2n1, Camk2n2, Camk4, Camkk2, Camkmt, Camkv, Caml, Camsap1, Camsap2, Camsap3, Cand1, Cand2, Cant1, Canx, Cap1, Cap2, Capn10, Capn12, Capn15, Capn2, Capn3, Capn5, Capn7, Capn8, Capns1,
Caprin1, Capstert, Capza1, Capza2, Capza3, Capzb, Card10, Card11, Card14, Card19, Carf, Carhsp1, Carinh, Carm1, Carmil1, Carnmt1, Cars2, Cartpt, Casc3, Casd1, Cask, Caskin1, Casp14, Casp2, Casp6,
Casp7, Casp8, Casp8ap2, Casp9, Casq1, Casq2, Casr, Cast, Castor1, Castor2, Cat, Catsper2, Catsperd, Catspere2, Catsperg2, Catsperz, Cav1, Cav2, Cav3, Cavin3, Cbarp, Cbfa2t2, Cbfa2t3, Cbfb, Cblc,
Cbll1, Cbln2, Cbln3, Cbln4, Cbr1, Cbr1b, Cbr2, Cbr3, Cbs, Cbx1, Cbx5, Cbx6, Cbx7, Cby1, Cc2d1b, Ccar1, Ccar2, Ccbe1, Ccdc102a, Ccdc106, Ccdc107, Ccdc112, Ccdc116, Ccdc117, Ccdc12,
Ccdc120, Ccdc121, Ccdc122, Ccdc124, Ccdc125, Ccdc126, Ccdc127, Ccdc13, Ccdc134, Ccdc136, Ccdc137, Ccdc138, Ccdc14, Ccdc146, Ccdc148, Ccdc150, Ccdc157, Ccdc158, Ccdc159, Ccdc160, Ccdc162, Ccdc163, Ccdc167, Ccdc17, Ccdc170,
Ccdc171, Ccdc172, Ccdc174, Ccdc175, Ccdc178, Ccdc18, Ccdc180, Ccdc181, Ccdc186, Ccdc190, Ccdc191, Ccdc200, Ccdc201, Ccdc24, Ccdc28b, Ccdc3, Ccdc30, Ccdc32, Ccdc33, Ccdc34, Ccdc38, Ccdc39, Ccdc40, Ccdc43, Ccdc47,
Ccdc50, Ccdc51, Ccdc57, Ccdc59, Ccdc6, Ccdc60, Ccdc61, Ccdc62, Ccdc63, Ccdc66, Ccdc68, Ccdc69, Ccdc71, Ccdc71l, Ccdc73, Ccdc74a, Ccdc81, Ccdc82, Ccdc83, Ccdc85a, Ccdc85b, Ccdc85c, Ccdc87, Ccdc88a, Ccdc88c,
Ccdc9, Ccdc90b, Ccdc92, Ccdc92b, Ccdc97, Ccdc9b, Ccer2, Ccin, Cck, Cckar, Cckbr, Ccl1, Ccl2, Ccl20, Ccl22, Ccl25, Ccl26, Ccl27a, Ccl28, Ccl4, Ccl7, Ccm2, Ccm2l, Ccn1, Ccn2,
Ccn3, Ccn4, Ccn5, Ccn6, Ccna1, Ccna2, Ccnb1ip1, Ccnb2, Ccnb3, Ccnc, Ccnd1, Ccnd2, Ccnd3, Ccndbp1, Ccne1, Ccne2, Ccnf, Ccng1, Ccng2, Ccnh, Ccni, Ccnj, Ccnjl, Ccnk, Ccnl2,
Ccnq, Ccnt1, Ccnt2, Ccny, Ccnyl1, Ccr4, Ccr6, Ccr7, Ccr9, Ccrl2, Ccs, Ccsap, Ccser1, Ccser2, Cct4, Cct5, Cct6b, Cct7, Ccz1, Cd109, Cd160, Cd164, Cd164l2, Cd1d1, Cd200,
Cd200r1, Cd22, Cd247, Cd248, Cd24a, Cd274, Cd276, Cd2ap, Cd2bp2, Cd300a, Cd300c, Cd300c2, Cd300ld, Cd300lf, Cd300lg, Cd37, Cd38, Cd44, Cd46, Cd47, Cd48, Cd59b, Cd6, Cd63, Cd7,
Cd72, Cd74, Cd79b, Cd81, Cd82, Cd83, Cd84, Cd8a, Cd9, Cd99l2, Cda, Cdadc1, Cdan1, Cdc123, Cdc14b, Cdc16, Cdc20, Cdc20b, Cdc25a, Cdc25b, Cdc25c, Cdc26, Cdc27, Cdc34, Cdc37,
Cdc37l1, Cdc42, Cdc42bpa, Cdc42bpg, Cdc42ep3, Cdc42ep4, Cdc42ep5, Cdc42se1, Cdc42se2, Cdc50a, Cdc50b, Cdc6, Cdc7, Cdc73, Cdca2, Cdca3, Cdca4, Cdca5, Cdca7, Cdca7l, Cdca8, Cdcp2, Cdh1, Cdh10, Cdh11,
Cdh13, Cdh15, Cdh16, Cdh18, Cdh2, Cdh20, Cdh23, Cdh24, Cdh26, Cdh3, Cdh4, Cdh5, Cdh6, Cdh8, Cdhr1, Cdhr2, Cdhr3, Cdhr4, Cdip1, Cdipt, Cdiptos, Cdk1, Cdk10, Cdk11b, Cdk13,
Cdk14, Cdk15, Cdk16, Cdk17, Cdk18, Cdk19, Cdk20, Cdk2ap1, Cdk4, Cdk5, Cdk5r2, Cdk5rap1, Cdk5rap2, Cdk5rap3, Cdk6, Cdk8, Cdk9, Cdkal1, Cdkl1, Cdkl2, Cdkl3, Cdkl5, Cdkn1b, Cdkn1c, Cdkn2a,
Cdkn2c, Cdkn2d, Cdpf1, Cdr2, Cdr2l, Cds1, Cds2, Cdt1, Cdv3, Cdx1, Cdyl2, Ceacam1, Ceacam16, Ceacam19, Ceacam3, Ceacam9, Cebpa, Cebpb, Cebpd, Cebpe, Cebpg, Cebpz, Cebpzos, Cela2a, Cela3b,
Celf1, Celf2, Celf4, Celf5, Celf6, Celsr2, Celsr3, Cemip, Cemip2, Cenatac, Cend1, Cenpa, Cenpc1, Cenpf, Cenph, Cenpi, Cenpl, Cenpm, Cenpn, Cenpo, Cenpq, Cenpt, Cenpu, Cenpv, Cenpw,
Cenpx, Cep104, Cep112, Cep120, Cep126, Cep128, Cep131, Cep135, Cep152, Cep162, Cep170, Cep170b, Cep19, Cep192, Cep20, Cep250, Cep295, Cep350, Cep41, Cep44, Cep55, Cep57, Cep57l1, Cep63, Cep68,
Cep70, Cep72, Cep76, Cep78, Cep83, Cep89, Cep97, Cercam, Cerk, Cerkl, Cers1, Cers2, Cers4, Cers5, Cers6, Cert1, Ces2g, Ces4a, Cetn1, Cetn2, Cetn3, Cfap100, Cfap119, Cfap126, Cfap144,
Cfap157, Cfap161, Cfap184, Cfap20, Cfap206, Cfap20dc, Cfap210, Cfap251, Cfap263, Cfap298, Cfap299, Cfap36, Cfap410, Cfap44, Cfap45, Cfap46, Cfap52, Cfap53, Cfap54, Cfap57, Cfap58, Cfap61, Cfap65, Cfap69, Cfap73,
Cfap74, Cfap77, Cfap91, Cfap97, Cfap97d1, Cfap97d2, Cfd, Cfl2, Cflar, Cftr, Cgas, Cggbp1, Cgn, Cgnl1, Cgref1, Cgrrf1, Ch25h, Chac2, Chad, Chadl, Champ1, Chchd1, Chchd2, Chchd2l2, Chchd3,
Chchd4, Chchd5, Chd1, Chd1l, Chd2, Chd3, Chd4, Chd5, Chd6, Chd7, Chd8, Chd9, Chdh, Chek1, Chek2, Cherp, Chfr, Chic2, Chid1, Chit1, Chka, Chkb, Chl1, Chmp1a, Chmp1b2,
Chmp2a, Chmp2b, Chmp4b, Chmp4c, Chmp5, Chmp6, Chmp7, Chn1, Chn2, Chodl, Chordc1, Chp1, Chp2, Chpf, Chpf2, Chpt1, Chrac1, Chrdl1, Chrdl2, Chrm2, Chrm3, Chrna1, Chrna10, Chrna3, Chrna4,
Chrna6, Chrna7, Chrna9, Chrnb2, Chrnb4, Chrnd, Chst1, Chst10, Chst11, Chst12, Chst13, Chst14, Chst15, Chst3, Chst4, Chst5, Chst7, Chst8, Chst9, Chsy1, Chtf18, Chtf8, Chtop, Chuk, Ciao3,
Ciapin1, Ciart, Cib3, Cibar1, Cibar2, Cic, Cidea, Cidec, Ciita, Cilk1, Cilp, Cilp2, Cimap1c, Cimap1d, Cimap2, Cimap3, Cimip2a, Cimip2b, Cimip2c, Cimip5, Cinp, Cipc, Cirbp, Cirsr, Cisd1,
Cisd2, Cisd3, Cish, Cit, Cited1, Cited2, Cited4, Ciz1, CK137956, Ckap2l, Ckap4, Ckap5, Cklf, Ckm, Ckmt1, Clasp1, Clba1, Clcc1, Clcn1, Clcn2, Clcn5, Clcn7, Clcnka, Cldn1, Cldn11,
Cldn12, Cldn14, Cldn18, Cldn19, Cldn20, Cldn22, Cldn23, Cldn24, Cldn3, Cldn34c1, Cldnd1, Clec16a, Clec2l, Clec3a, Clec4a3, Clec4f, Clec4g, Clgn, Clic4, Clic5, Clic6, Clint1, Clip1, Clip2, Clip3,
Clk2, Clk3, Clk4, Clmp, Cln3, Cln5, Cln6, Cln8, Clnk, Clns1a, Clp1, Clpb, Clpp, Clptm1, Clptm1l, Clpx, Clspn, Clstn2, Clstn3, Cltb, Cltc, Clu, Cluh, Clvs2, Clxn,
Clybl, Cmah, Cmas, Cmbl, Cmc1, Cmc2, Cmc4, Cmip, Cmklr1, Cmklr2, Cmss1, Cmtm1, Cmtm2a, Cmtm3, Cmtm6, Cmtm7, Cmtm8, Cmtr1, Cmtr2, Cmya5, CN725425, Cnbd2, Cnbp, Cndp2, Cnep1r1,
Cnga3, Cnga4, Cngb1, Cnih1, Cnih3, Cnih4, Cnksr1, Cnksr2, Cnksr3, Cnmd, Cnn1, Cnn3, Cnnm1, Cnnm3, Cnnm4, Cnot1, Cnot11, Cnot12, Cnot2, Cnot6, Cnot6l, Cnot7, Cnot8, Cnp, Cnppd1,
Cnpy1, Cnpy2, Cnpy3, Cnpy4, Cnr1, Cnrip1, Cnst, Cntd1, Cntfr, Cntn1, Cntn2, Cntn4, Cntn5, Cntnap2, Cntnap3, Cntnap4, Cntnap5a, Cntnap5b, Cntnap5c, Cntrl, Cntrob, Coa3, Coa4, Coa5, Coa6,
Coa7, Coa8, Coasy, Cobll1, Cog1, Cog2, Cog3, Cog4, Cog5, Cog6, Cog7, Col10a1, Col11a1, Col13a1, Col15a1, Col17a1, Col18a1, Col19a1, Col1a1, Col1a2, Col22a1, Col23a1, Col26a1, Col27a1, Col2a1,
Col4a1, Col4a2, Col4a3, Col4a4, Col5a1, Col5a3, Col6a2, Col6a3, Col6a4, Col6a5, Col6a6, Col7a1, Col8a1, Col9a3, Colec11, Colec12, Colgalt1, Colq, Commd1, Commd10, Commd1b, Commd2, Commd3, Commd5, Commd6,
Commd7, Comtd1, Copa, Copb1, Cope, Copg1, Copg2, Coprs, Cops2, Cops4, Cops5, Cops6, Cops7b, Cops8, Cops9, Copz1, Coq10b, Coq2, Coq3, Coq4, Coq5, Coq6, Coq7, Coq8a, Coq8b,
Corin, Coro1a, Coro1c, Coro2a, Coro2b, Coro6, Coro7, Cotl1, Cox10, Cox11, Cox14, Cox15, Cox16, Cox17, Cox18, Cox19, Cox4i1, Cox4i2, Cox5a, Cox5b, Cox5b-ps, Cox6b1, Cox6c, Cox7a1, Cox7a2,
Cox7a2l, Cox7c, Cox8b, Cox8c, Coxfa4, Coxfa4l3, Cpa2, Cpa6, Cpap, Cpd, Cpe, Cpeb1, Cpeb2, Cpeb3, Cpeb4, Cped1, Cplane1, Cplane2, Cplx1, Cplx3, Cpm, Cpne1, Cpne2, Cpne4, Cpne5,
Cpne8, Cpne9, Cpox, Cpsf1, Cpsf2, Cpsf3, Cpsf4l, Cpsf6, Cpsf7, Cpt1a, Cpt1b, Cpt1c, Cpt2, Cpxm1, Cpxm2, Cpz, Cr2, Crabp1, Cracd, Cracdl, Cracr2a, Cracr2b, Cramp1, Crat, Crb2,
Crb3, Crbn, Crcp, Creb1, Creb3, Creb3l1, Creb3l2, Creb3l3, Creb3l4, Crebl2, Crebrf, Crebzf, Creg1, Creld1, Crem, Crhr1, Crhr2, Crim1, Cript, Cripto, Crisp2, Crispld2, Crk, Crkl, Crlf1,
Crlf2, Crlf3, Crls1, Crmp1, Crnkl1, Crocc, Crot, Crtac1, Crtap, Crtc1, Crtc2, Crtc3, Crx, Cryaa, Cryba1, Cryba4, Crybb2, Crybb3, Crybg1, Crybg2, Crybg3, Cryga, Crygc, Crygd, Cryge,
Crygn, Cryl1, Cryz, Cryzl1, Cryzl2, Cs, Csad, Csdc2, Csf1, Csf2, Csf3r, Csgalnact1, Csgalnact2, Csk, Csmd1, Csmd2, Csnk1d, Csnk1e, Csnk1g1, Csnk1g2, Csnk1g3, Cspg4, Cspg4b, Cspg5, Cspp1,
Csrnp2, Csrnp3, Csrp1, Csrp2, Cstad, Cstb, Cstf2, Ct45a, Ctbp1, Ctbp2, Ctbs, Ctc1, Ctcf, Ctdp1, Ctdsp1, Ctdsp2, Ctf1, Ctf2, Cth, Cthrc1, Ctla2a, Ctnna1, Ctnna2, Ctnna3, Ctnnal1,
Ctnnb1, Ctnnbl1, Ctnnd1, Ctnnd2, Ctps1, Ctps2, Ctr9, Ctrb1, Ctsa, Ctsb, Ctsc, Ctsd, Ctse, Ctsh, Ctsl, Ctso, Ctsw, Cttn, Cttnbp2, Ctu1, Ctu2, Ctxn2, Cuedc2, Cul1, Cul2,
Cul3, Cul4a, Cul4b, Cul5, Cul7, Cul9, Cutal, Cutc, Cux1, Cux2, Cuzd1, Cwc15, Cwc22, Cwc25, Cwc27, Cwh43, Cx3cl1, Cxadr, Cxcl1, Cxcl10, Cxcl14, Cxcl2, Cxcr2, Cxcr4, Cxxc1,
Cxxc4, Cxxc5, Cyb561, Cyb561a3, Cyb561d1, Cyb5a, Cyb5b, Cyb5d1, Cyb5d2, Cyb5r1, Cyb5r2, Cyb5r4, Cyb5rl, Cyba, Cybc1, Cyc1, Cycs, Cyct, Cyfip1, Cyfip2, Cyhr1, Cyld, Cyp11a1, Cyp11b1, Cyp17a1,
Cyp1a1, Cyp1a2, Cyp1b1, Cyp20a1, Cyp24a1, Cyp26b1, Cyp27a1, Cyp27b1, Cyp2ab1, Cyp2j13, Cyp2r1, Cyp2s1, Cyp2t4, Cyp2u1, Cyp39a1, Cyp46a1, Cyp4b1, Cyp4f13, Cyp4f16, Cyp4f17, Cyp4f18, Cyp4v3, Cyp4x1, Cyp51, Cyp7b1,
Cypt12, Cypt3, Cypt4, Cyren, Cyrib, Cys1, Cysrt1, Cystm1, Cyth1, Cyth2, Cyth3, Cyth4, Cytl1, Cyyr1, Czib, D130043K22Rik, D16Ertd472e, D1Pas1, D2hgdh, D3Ertd751e, D430019H16Rik, D430041D05Rik, D5Ertd579e, D630036H23Rik, D630045J12Rik,
D7Ertd443e, D930020B18Rik, D930048N14Rik, Daam1, Daam2, Dab1, Dab2, Dab2ip, Dach2, Dact1, Dact3, Dad1, Dag1, Dagla, Daglb, Dand5, Dao, Dap3, Dapk1, Dapk2, Dapk3, Dapl1, Dapp1, Dars1, Dars2,
Daw1, Dazap1, Dazl, Dbh, Dbi, Dbil5, Dbn1, Dbndd1, Dbndd2, Dbnl, Dbp, Dbr1, Dbt, Dcaf1, Dcaf11, Dcaf12, Dcaf12l2, Dcaf13, Dcaf15, Dcaf17, Dcaf5, Dcaf6, Dcaf8, Dcakd, Dcbld1,
Dcbld2, Dcc, Dcdc2a, Dcdc2c, Dchs1, Dclk1, Dclk2, Dclre1a, Dclre1b, Dcp1a, Dcp1b, Dcph1, Dcps, Dcst1, Dctd, Dctn1, Dctn2, Dctn3, Dctn4, Dctn6, Dctpp1, Dcun1d1, Dcun1d3, Dcun1d4, Dcun1d5,
Dcxr, Dda1, Ddc, Ddhd1, Ddi2, Ddit3, Ddit4l, Ddost, Ddrgk1, Ddt, Ddx1, Ddx10, Ddx11, Ddx18, Ddx19a, Ddx19b, Ddx20, Ddx23, Ddx24, Ddx25, Ddx27, Ddx31, Ddx4, Ddx41, Ddx42,
Ddx43, Ddx47, Ddx49, Ddx51, Ddx52, Ddx54, Ddx56, Ddx59, Ddx6, Deaf1, Decr1, Decr2, Dedd, Def8, Defb21, Defb29, Defb30, Defb36, Defb42, Defb45, Degs1, Degs1l, Degs2, Dek, Dele1,
Dennd10, Dennd11, Dennd1a, Dennd1b, Dennd2a, Dennd2b, Dennd2c, Dennd2d, Dennd3, Dennd4a, Dennd4b, Dennd4c, Dennd5a, Dennd6b, Denr, Depdc1a, Depdc1b, Depdc5, Depdc7, Depp1, Deptor, Dera, Derpc, Des, Det1,
Deup1, Dexi, Dffb, Dgka, Dgkb, Dgkd, Dgkg, Dgkh, Dgki, Dgkk, Dgkq, Dgkz, Dglucy, Dguok, Dhcr24, Dhcr7, Dhdds, Dhdh, Dhfr, Dhodh, Dhps, Dhrs1, Dhrs11, Dhrs13, Dhrs3,
Dhrs4, Dhrs7, Dhrs9, Dhx15, Dhx16, Dhx29, Dhx30, Dhx32, Dhx34, Dhx35, Dhx36, Dhx37, Dhx38, Dhx40, Dhx57, Dhx58, Dhx8, Diablo, Diaph1, Diaph2, Diaph3, Dicer1, Dido1, Dimt1, Dio1,
Dio3, Dip2a, Dip2b, Dip2c, Dipk1a, Dipk1b, Dipk1c, Dis3, Dis3l, Dis3l2, Disc1, Disp1, Disp2, Dixdc1, Dkk2, Dkk3, Dlat, Dlc1, Dlec1, Dleu7, Dlg1, Dlg2, Dlg3, Dlg5, Dlgap1,
Dlgap2, Dlgap3, Dlgap4, Dlgap5, Dlk2, Dll1, Dll3, Dll4, Dlst, Dlx1, Dlx6, Dmac1, Dmac2, Dmac2l, Dmap1, Dmbx1, Dmd, Dmgdh, Dmkn, Dmpk, Dmrt2, Dmrta1, Dmrta2, Dmrtb1, Dmrtc2,
Dmtn, Dmwd, Dmxl1, Dmxl2, Dna2, Dnaaf1, Dnaaf10, Dnaaf19, Dnaaf4, Dnaaf5, Dnaaf8, Dnah1, Dnah10, Dnah14, Dnah17, Dnah2, Dnah6, Dnah7a, Dnah7c, Dnah9, Dnai1, Dnai2, Dnai3, Dnai4, Dnai7,
Dnaja1, Dnaja2, Dnaja3, Dnaja4, Dnajb12, Dnajb13, Dnajb14, Dnajb2, Dnajb3, Dnajb5, Dnajb6, Dnajb9, Dnajc1, Dnajc11, Dnajc12, Dnajc13, Dnajc14, Dnajc15, Dnajc17, Dnajc19, Dnajc2, Dnajc21, Dnajc22, Dnajc24, Dnajc25,
Dnajc27, Dnajc28, Dnajc3, Dnajc4, Dnajc5, Dnajc5g, Dnajc6, Dnajc7, Dnajc8, Dnal1, Dnal4, Dnali1, Dnase1, Dnase1l1, Dnase1l3, Dnase2a, Dnd1, Dner, Dnhd1, Dnlz, Dnm1, Dnm1l, Dnm2, Dnm3, Dnmt1,
Dnmt3a, Dnmt3b, Dnmt3l, Dnpep, Dnph1, Dnttip1, Dnttip2, Doc2a, Doc2b, Dock10, Dock11, Dock2, Dock3, Dock4, Dock5, Dock6, Dock7, Dock8, Dock9, Dohh, Dok2, Dok4, Dok5, Dok6, Dok7,
Dolk, Donson, Dop1a, Dop1b, Dot1l, Dpagt1, Dpcd, Dpf1, Dpf2, Dpf3, Dph1, Dph3, Dph5, Dph7, Dpm1, Dpm3, Dpp10, Dpp3, Dpp4, Dpp6, Dpp8, Dppa5a, Dpy19l1, Dpy19l2, Dpy19l3,
Dpy19l4, Dpyd, Dpysl2, Dpysl3, Dpysl5, Dr1, Dram1, Dram2, Drap1, Draxin, Drc1, Drc10, Drc3, Drc8, Drd1, Drd2, Drd5, Drg1, Drg2, Drgx, Drosha, Drp2, Dsc2, Dsc3, Dscc1,
Dse, Dsel, Dsg2, Dsn1, Dsp, Dst, Dstyk, Dtd1, Dtd2, Dtl, Dtnb, Dtwd1, Dtwd2, Dtx1, Dtx2, Dtx3, Dtx3l, Dtymk, Duox1, Duox2, Duoxa2, Dus1l, Dus2, Dus4l, Dusp1,
Dusp10, Dusp11, Dusp12, Dusp13, Dusp14, Dusp15, Dusp16, Dusp18, Dusp19, Dusp2, Dusp22, Dusp23, Dusp26, Dusp28, Dusp3, Dusp4, Dusp5, Dusp6, Dusp7, Dusp8, Dusp9, Dut, Dux, Duxf4, Dvl1,
Dvl3, Dydc1, Dym, Dync1h1, Dync1i1, Dync1i2, Dync2h1, Dync2i1, Dync2li1, Dynll1, Dynlrb1, Dynlrb2, Dynlt1, Dynlt2b, Dynlt4, Dynlt5, Dyrk1b, Dyrk2, Dyrk3, Dysf, Dzank1, Dzip1l, Dzip3, E030025P04Rik, E130114P18Rik

Transcription factor: Utf1 (undifferentiated embryonic cell transcription factor 1)
